# GCM1 (GCM transcription factor 1)

Organism: Homo sapiens
Source: ChEA3 tissue library, colon
Content: genes co-expressed with the factor in samples of this tissue

Co-expressed genes (300):
EMX2, CPEB1, MLLT3, DAW1, MARCHF6, KCNJ3, BTN3A2, CADM1, GMFB, KCNJ2, DPPA4, KLLN, GSG1L, ZNF302, AXL, ABC7-42418200C9.1, FGF23, SRGAP2B, AC068657.2, EIF4HP1, OR1C1, RPL21P75, RP4-559A3.7, PLEKHA3, USP17L5,
TFAP2C, RP1-4G17.5, USP17L27, USP17L28, USP17L29, USP17L30, KBTBD6, SLITRK2, AC016739.2, EBF1, CT55, AC127070.1, YWHAQP9, CTD-2008P7.7, RP11-1275J23.3, CTD-2335O3.2, DNAJB5P1, RPL23AP33, EEF1A1P5, NCALD, HNRNPH1P3, OR13C6P, OR2T4, AF238378.7, MRGPRG,
RP11-81M19.1, RNF152P1, RP11-261C10.8, NPM1P27, RP11-64B16.2, CKS1BP6, APOOL, RP3-431P23.2, PRR13P5, CELF4, RP11-684B20.1, SAMD3, RP11-111A24.2, MPTX1, HMGN2P13, JADE1, KRT18P13, OR4K11P, HAUS1P3, HMGB3P9, RP11-1J11.1, HMGB1P13, NDUFA5P11, RP11-731D1.1, KB-288A10.17,
AC097721.1, AC073610.5, H4C13, BAG4, NUDT4B, NUDT4P2, EIF4A1P11, RP11-382B18.3, KRT8P3, CST13P, RP11-583F24.4, OR52U1P, RP11-616M17.1, RP11-191A15.1, OR4A4P, RP11-84C10.1, H4C4, RP11-475C16.1, OR4C4P, SAMM50P1, H3C3, IGBP1P5, FEM1AP3, AC005943.2, CTAGE3P,
OR52W1, MAPK9, H2AC8, PKNOX2, RP11-293F5.8, PAPPA2, RP11-163O19.3, MYO3A, BROX, RPL7AP8, MTRNR2L4, RREB1, UPF3AP2, OR52T1P, RP11-419C19.3, MC3R, GAS2L1P2, OR4K8P, NANS, ZNF414, RP1-179P9.3, PCMTD1P2, SNX18P13, RP11-546B8.3, CCDC89,
GS1-388B5.4, RAB12, RP1-232L22__B.1, CTB-158E9.2, PRSS48, FKBP9P1, ZFP91-CNTF, RPL30P2, OR2T35, RP11-108A14.2, AC026271.5, CHCHD4P3, RPSAP36, IPO7P1, IRF2BPL, AL358113.1, OR8H3, RP11-486E2.1, RP11-438O11.1, HNRNPA3P6, AIMP1P1, AC003045.1, ELOA3BP, TCEA3, RP11-117N2.2,
RPL14P1, OR5AK1P, AC005077.8, CTA-246H3.11, DOCK7, TLN2, RP11-432M8.1, OR13J1, GJD3, TRAPPC2P3, RP11-667K14.8, UNC93B8, OR13C7, GPM6A, LCE3C, CTD-2336O2.2, GOLGB1, USF1P1, RP11-403E24.1, AC026348.1, DDX10P2, ENPP7P6, RP13-39P12.2, NABP1, MIA3,
RP11-452D12.1, AC083899.1, NEFMP1, RP11-578F21.4, MTCO3P28, PTCD2P1, OR10A4, OR2A3P, PCNT, CICP18, KMT5AP1, NEUROD1, RAF1P1, GOLIM4, MTRNR2L12, AC079305.5, ANKHD1, PAGE3, RP3-406A7.5, CTD-2528L19.4, CTD-2193P3.1, TRIM75, HMGB1P41, RP11-266I3.9, KRT19P1,
RP11-71B7.1, RP11-574F21.3, ZIC5, CHMP4BP1, CTB-179I1.2, RSL24D1P4, OR4B2P, TRIM42, SPON1, AK3P4, ARSDP1, EMCN, AKAP9, AC009491.1, BCL11A, L34079.2, AC084219.2, ZSCAN23, RPL7P14, RPL5P3, RP1-28C20.1, RPL22P11, MZT1P1, RP11-665C14.1, CHCHD3P1,
AC000374.1, TPM3P7, TPMTP3, AC002486.2, OR8U1, OR7E16P, RPS6KA6, RPL36P2, BRD9P2, CNNM2, HS3ST3B1, NUTM2HP, RP11-379P1.4, SLC25A48, FAM133DP, GOLGA4, AP000275.65, RP11-308D16.1, TCEA1P2, RP4-620F22.3, CTD-2560C21.1, SBF1P1, RP11-15H7.2, SKA2P1, OR13C1P,
CEACAMP4, RP11-361A23.3, SDHAP2, TMBIM7P, CRACR2A, OR4D9, RP11-296O14.2, IFNNP, COL11A2P1, NDUFS5P1, RP11-738O11.13, TUT7, CICP9, CHD7, ENPP7P10, RP11-178H8.3, LRRC69, FHAD1, PPP1R12BP2, GAPDHP54, FOXP1, THAP12P5, MRM3P1, KRT8P41, CTD-2007H13.1,
TPM3P6, PCLO, RP11-366M4.1, TMEM14DP, LRRCC1, RP11-72M10.5, MYO5C, AC004062.2, SPINK9, HEPACAM, CTD-2146O16.1, EEA1, RP11-342A23.1, ARFGEF3, ACOT13, CTD-2007F2.1, RPL36A-HNRNPH2, RP5-972B16.2, SEC63P1, FNTAP2, MAP7, TCHHL1, LRRFIP2, MTND6P14, FMN1
